transmembrane transporter activity
Escherichia coli K-12, Gene Ontology annotations

Enables the transfer of a substance, usually a specific substance or a group of related substances, from one side of a membrane to the other.

Identifier: GO:0022857
Parent terms: is a transporter activity
Child terms with annotated genes: amine transmembrane transporter activity (3); water transmembrane transporter activity (1); monoatomic ion transmembrane transporter activity (160); molybdate ion transmembrane transporter activity (3); antimonite transmembrane transporter activity (1); arsenite transmembrane transporter activity (1); nitrate transmembrane transporter activity (2); nitrite transmembrane transporter activity (3); carbohydrate transmembrane transporter activity (92); polyol transmembrane transporter activity (4); amino acid transmembrane transporter activity (63); polyamine transmembrane transporter activity (18); nucleobase transmembrane transporter activity (11); choline transmembrane transporter activity (2); heme transmembrane transporter activity (9); 3-hydroxyphenyl propanoate transmembrane transporter activity (1); efflux transmembrane transporter activity (28); alkane transmembrane transporter activity (2); iron chelate transmembrane transporter activity (19); organophosphate ester transmembrane transporter activity (9); quaternary ammonium group transmembrane transporter activity (4); tellurite transmembrane transporter activity (2); alcohol transmembrane transporter activity (4); nucleobase-containing compound transmembrane transporter activity (12); toxin transmembrane transporter activity (1); passive transmembrane transporter activity (64); active transmembrane transporter activity (275); macromolecule transmembrane transporter activity (26); oligopeptide transmembrane transporter activity (26); xenobiotic transmembrane transporter activity (26); carboxylic acid transmembrane transporter activity (93); modified amino acid transmembrane transporter activity (14); vitamin transmembrane transporter activity (6); lipid transmembrane transporter activity (20); azole transmembrane transporter activity (6); carbohydrate derivative transmembrane transporter activity (37); poly-beta-1,6-N-acetyl-D-glucosamine transmembrane transporter activity (1); sulfur compound transmembrane transporter activity (31); arsenate ion transmembrane transporter activity (1); salt transmembrane transporter activity (1); peptide transmembrane transporter activity (17)
Aspect: molecular function
Further genes annotated only to more specific terms: 350
Evidence codes: EXP inferred from experiment; IBA biological aspect of ancestor; IDA direct assay; IEA electronic annotation; IMP mutant phenotype; NAS non-traceable author statement; RCA reviewed computational analysis

Genes annotated directly (9):
- mtr (tryptophan:H(+) symporter Mtr): enables, IBA; IEA
- nimT (2-nitroimidazole exporter): enables, IEA; RCA PMID:9529885
- tnaB (tryptophan:H(+) symporter TnaB): enables, IBA; IEA
- yghB (DedA family protein YghB): enables, EXP PMID:24277026; IMP PMID:24277026; IEA; IBA
- yqjA (DedA family protein YqjA): enables, EXP PMID:24277026; IMP PMID:24277026; IEA; IBA
- yijE (cystine exporter): enables, RCA PMID:11432728
- yrbG (putative transport protein YrbG): enables, RCA PMID:11259419
- macB (ABC-type tripartite efflux pump ATP binding/membrane subunit): enables, IBA; IEA
- emrE (multidrug/betaine/choline efflux transporter EmrE): enables, IDA PMID:22178925; IEA

Genes annotated directly: enables, IEA (143):
- exbB (Ton complex subunit ExbB)
- dtpB (dipeptide/tripeptide:H(+) symporter DtpB)
- yjeM (putative transporter YjeM)
- mglC (D-galactose/methyl-galactoside ABC transporter membrane subunit)
- artQ (L-arginine ABC transporter membrane subunit ArtQ)
- yaaU (putative transporter YaaU)
- acrD (multidrug efflux pump RND permease AcrD)
- lgoT (galactonate:H(+) symporter)
- mdtB (multidrug efflux pump RND permease subunit MdtB)
- garP (galactarate/D-glucarate transporter GarP)
- ygcS (putative transporter YgcS)
- ytfT (galactofuranose ABC transporter putative membrane subunit YtfT)
- panF (pantothenate:Na(+) symporter)
- proP (osmolyte:H(+) symporter ProP)
- ybhI (putative tricarboxylate transporter)
- acrA (multidrug efflux pump membrane fusion lipoprotein AcrA)
- yfdC (inner membrane protein YfdC)
- yidE (putative transport protein YidE)
- dgoT (D-galactonate:H(+) symporter)
- livH (branched chain amino acid/phenylalanine ABC transporter membrane subunit LivH)
- uraA (uracil:H(+) symporter UraA)
- mdtJ (multidrug/spermidine efflux pump membrane subunit MdtJ)
- nirC (nitrite transporter NirC)
- ycaD (putative transporter YcaD)
- adiC (arginine:agmatine antiporter)
- yeeA (putative transporter YeeA)
- yphD (putative ABC transporter membrane subunit YphD)
- livM (branched chain amino acid/phenylalanine ABC transporter membrane subunit LivM)
- aaeB (aromatic carboxylic acid efflux pump subunit AaeB)
- yagG (putative D-xylonate transporter YagG)
- osmF (glycine betaine ABC transporter periplasmic binding protein OsmF)
- lacY (lactose permease)
- setC (putative exporter SetC)
- potG (putrescine ABC transporter ATP binding subunit)
- entS (enterobactin exporter EntS)
- acrE (multidrug efflux pump membrane fusion lipoprotein AcrE)
- ydeE (dipeptide exporter)
- glnP (L-glutamine ABC transporter membrane subunit)
- yihO (putative sulfoquinovose transporter)
- gltK (glutamate/aspartate ABC transporter membrane subunit GltK)
- uhpT (hexose-6-phosphate:phosphate antiporter)
- putP (proline:Na(+) symporter)
- ynfM (putative transporter YnfM)
- mdtC (multidrug efflux pump RND permease subunit MdtC)
- proX (glycine betaine ABC transporter periplasmic binding protein ProX)
- exbD (Ton complex subunit ExbD)
- yhhS (putative transporter YhhS)
- ydiN (putative transporter YdiN)
- setB (sugar exporter SetB)
- gudP (galactarate/D-glucarate transporter GudP)
- mdtO (putative multidrug efflux pump subunit MdtO)
- ydhK (putative transporter YdhK)
- znuB (Zn(2(+)) ABC transporter membrane subunit)
- dtpC (dipeptide/tripeptide:H(+) symporter DtpC)
- mdtA (multidrug efflux pump membrane fusion protein MdtA)
- xanQ (xanthine:H(+) symporter XanQ)
- fsr (fosmidomycin efflux pump)
- tolR (Tol-Pal system protein TolR)
- adeQ (adenine transporter)
- gdx (guanidinium exporter)
- yhdX (putative ABC transporter membrane subunit YhdX)
- narK (nitrate:nitrite antiporter NarK)
- potE (putrescine transporter PotE)
- frlA (fructoselysine/psicoselysine transporter)
- mdtH (multidrug efflux pump MdtH)
- ydiM (putative exporter YdiM)
- adeP (adenine:H(+) symporter)
- ybjL (putative transport protein YbjL)
- actP (acetate/glycolate:cation symporter)
- galP (galactose:H(+) symporter)
- ghxP (guanine/hypoxanthine transporter GhxP)
- macA (ABC-type tripartite efflux pump membrane fusion protein)
- arnE (undecaprenyl-phosphate-alpha-L-Ara4N flippase - ArnE subunit)
- mdtG (efflux pump MdtG)
- rutG (pyrimidine:H(+) symporter)
- lsrC (Autoinducer-2 ABC transporter membrane subunit LsrC)
- hisM (lysine/arginine/ornithine ABC transporter/histidine ABC transporter, membrane subunit HisM)
- artM (L-arginine ABC transporter membrane subunit ArtM)
- xanP (xanthine:H(+) symporter XanP)
- yqcE (putative transport protein YqcE)
- tcyL (cystine ABC transporter membrane subunit)
- citT (citrate:succinate antiporter)
- melB (melibiose:H(+)/Na(+)/Li(+) symporter)
- mdtI (multidrug/spermidine efflux pump membrane subunit MdtI)
- potA (spermidine preferential ABC transporter ATP binding subunit)
- dtpA (dipeptide/tripeptide:H(+) symporter DtpA)
- yfcJ (putative transporter YfcJ)
- malK (maltose ABC transporter ATP binding subunit)
- tauA (taurine ABC transporter periplasmic binding protein)
- lsrD (Autoinducer-2 ABC transporter membrane subunit LsrD)
- cusB (copper/silver export system membrane fusion protein)
- cynX (cyanate transporter)
- focB (formate channel FocB)
- ghxQ (guanine/hypoxanthine transporter GhxQ)
- uacT (urate:H(+) symporter)
- mdfA (multidrug efflux pump MdfA/Na(+):H(+) antiporter/K(+):H(+) antiporter)
- uhpC (inner membrane protein sensing glucose-6-phosphate)
- lplT (lysophospholipid transporter)
- kgtP (alpha-ketoglutarate:H(+) symporter)
- ybjJ (inner membrane protein YbjJ)
- yjfF (galactofuranose ABC transporter putative membrane subunit YjtF)
- satP (acetate/succinate:H(+) symporter)
- ybbY (putative purine transporter)
- cadB (lysine:cadaverine antiporter)
- yjeH (L-methionine/branched chain amino acid exporter)
- acrF (multidrug efflux pump RND permease AcrF)
- setA (sugar exporter SetA)
- narU (nitrate/nitrite transporter NarU)
- mdtM (multidrug efflux pump/bile salt:H(+) antiporter/Na(+):H(+) antiporter/K(+):H(+) antiporter)
- cusA (copper/silver export system RND permease)
- mdtE (multidrug efflux pump membrane fusion protein MdtE)
- fucP (L-fucose:H(+) symporter)
- ydgI (putative arginine:ornithine antiporter)
- ydcT (putative ABC transporter ATP-binding protein YdcT)
- araE (arabinose:H(+) symporter)
- uidB (glucuronide:H(+) symporter)
- yhdY (putative ABC transporter membrane subunit YhdY)
- codB (cytosine transporter)
- yjjP (putative succinate exporter YjjP)
- araH (arabinose ABC transporter membrane subunit)
- gltJ (glutamate/aspartate ABC transporter membrane subunit GltJ)
- rbsC (ribose ABC transporter membrane subunit)
- yihP (putative 2,3-dihydroxypropane-1-sulfonate export protein)
- xylH (xylose ABC transporter membrane subunit)
- mhpT (3-hydroxyphenylpropionate/3-hydroxycinnamate:H(+) symporter)
- nanT (N-acetylneuraminate:H(+) symporter)
- ttdT (L-tartrate:succinate antiporter)
- dtpD (dipeptide:H(+) symporter DtpD)
- xapB (xanthosine:H(+) symporter XapB)
- yicJ (putative xyloside transporter YicJ)
- mdtF (multidrug efflux pump RND permease MdtF)
- focA (formate channel FocA)
- acrB (multidrug efflux pump RND permease AcrB)
- hisQ (lysine/arginine/ornithine ABC transporter/histidine ABC transporter, membrane subunit HisQ)
- glpT (sn-glycerol 3-phosphate:phosphate antiporter)
- alsC (D-allose ABC transporter membrane subunit)
- yegT (putative transporter YegT)
- exuT (hexuronate transporter)
- arnF (undecaprenyl-phosphate-alpha-L-Ara4N flippase - ArnF subunit)
- ccmA (cytochrome c maturation protein A)
- yhhQ (queuosine precursor transporter)
- bcr (multidrug efflux pump Bcr)
- nupG (nucleoside:H(+) symporter NupG)

Genes annotated directly: enables, IEA; IBA (48):
- aaeA (aromatic carboxylic acid efflux pump membrane fusion protein)
- afuC (ABC transporter ATP-binding protein AfuC)
- allW (allantoin transporter)
- ampG (muropeptide:H(+) symporter)
- araJ (putative transport protein AraJ)
- betT (choline:H(+) symporter)
- btuC (vitamin B12 ABC transporter membrane subunit)
- caiT (L-carnitine:gamma-butyrobetaine antiporter)
- cusC (copper/silver export system outer membrane channel)
- dedA (DedA family protein DedA)
- emrB (multidrug efflux pump membrane subunit EmrB)
- emrD (multidrug efflux pump EmrD)
- emrY (tripartite efflux pump membrane subunit EmrY)
- fecC (ferric citrate ABC transporter membrane subunit FecC)
- fecD (ferric citrate ABC transporter membrane subunit FecD)
- fepD (ferric enterobactin ABC transporter membrane subunit FebD)
- fepG (ferric enterobactin ABC transporter membrane subunit FepG)
- fhuB (Fe(3(+)) hydroxamate ABC transporter membrane subunit)
- gadC (L-glutamate:4-aminobutyrate antiporter)
- hsrA (putative transporter HsrA)
- mdtD (putative multidrug efflux pump MdtD)
- mdtL (efflux pump MdtL)
- mdtP (putative multidrug efflux pump outer membrane channel)
- nanX (2,7-anhydro-N-acetylneuraminate transporter NanX)
- nepI (purine ribonucleoside exporter)
- punC (purine nucleoside transporter PunC)
- shiA (shikimate:H(+) symporter)
- thiP (thiamine ABC transporter membrane subunit)
- tsgA (putative transporter TsgA)
- xylE (D-xylose:H(+) symporter)
- yabI (DedA family protein YabI)
- yajR (putative transport protein YajR)
- ybaT (putative transporter YbaT)
- ycaM (putative transporter YcaM)
- ydeA (putative exporter YdeA)
- ydfJ (putative transporter YdfJ)
- ydhJ (putative membrane fusion protein YdhJ)
- ydhP (putative transporter YdhP)
- ydjE (putative transporter YdjE)
- ydjK (putative transporter YdjK)
- yeaV (putative transporter YeaV)
- yebQ (putative transporter YebQ)
- yfaV (putative transporter YfaV)
- ygjI (putative transporter YgjI)
- yhjE (putative transporter YhjE)
- yhjX (putative transporter YhjX)
- yidK (putative transporter YidK)
- yihN (putative transporter YihN)

Genes annotated directly: enables, IBA (32):
sdaC, lsrA, nikD, ytfR, ftsE, puuP, dauA, yqeG, plaP, yhjV, cyuP, lolD, mdtN, gltP, yejB, fetA, tyrP, thrP, dppF, ygbN, ansP, yejF, cycA, aroP, yphE,
dinF, ynjC, yiaM, ugpB, ycjP, pheP, tdcC

Complexes and other annotated entities (1):
- SdsRQP multidrug transport complex: enables, NAS PMID:19429622
